acyltransferase activity
Candida parapsilosis CDC317, Gene Ontology annotations

Catalysis of the transfer of an acyl group from one compound (donor) to another (acceptor).

Identifier: GO:0016746
Synonyms: transferase activity, transferring acyl groups
Parent terms: is a transferase activity
Child terms with annotated genes: acyltransferase activity, transferring groups other than amino-acyl groups (35); aminoacyltransferase activity (31); acyltransferase activity, acyl groups converted into alkyl on transfer (5); amino acid acyltransferase activity (2)
Aspect: molecular function
Evidence codes: IEA electronic annotation

Genes annotated directly: enables, IEA (18):
POT1, CPAR2_805890, KGD2, FAS2, GWT1, CTN3, TAZ1, FOX3, PDX1, ERG10, CEM1, SCT1, SLC1, SCT2, CTN1, CAT2, ERG13, LAT1

Further genes annotated to more specific terms (66):
AKR1, ARE2, BRE1, CIT1, CPAR2_101090, CPAR2_102460, CPAR2_105230, CPAR2_108550, CPAR2_109910, CPAR2_200440, CPAR2_201690, CPAR2_202100, CPAR2_203020, CPAR2_203180, CPAR2_203640, CPAR2_205220, CPAR2_205740, CPAR2_205980, CPAR2_206840, CPAR2_213440, CPAR2_301830, CPAR2_303960, CPAR2_400830, CPAR2_401220, CPAR2_402560,
CPAR2_403150, CPAR2_403930, CPAR2_404210, CPAR2_405580, CPAR2_503080, CPAR2_504000, CPAR2_603430, CPAR2_700150, CPAR2_700600, CPAR2_701190, CPAR2_803260, CPAR2_803900, CPAR2_806780, CPAR2_807170, CPAR2_807310, CPAR2_807440, CPAR2_807940, ECM42, ESA1, GCN5, GNA1, HAT1, HPA2, HRT1, LAC1,
LEU4, LEU42, LRO1, LYS21, LYS22, MET2, NAT5, NOT4, OCT1, RAD18, RAD6, RTT109, SPT10, TRY3, UBC4, UBR1
